Organism: Mus musculus
Source: Gene Ontology annotations
Aspect: biological process
Evidence codes: IMP mutant phenotype

Genes annotated directly (2):
- Osr1 (odd-skipped related transcription factor 1): involved in, IMP PMID:16790474
- Wt1 (WT1 transcription factor): involved in, IMP PMID:9118800

GO term: posterior mesonephric tubule development
The progression of the posterior mesonephric tubule over time, from its initial formation to the mature structure. The posterior mesonephric tubule is an epithelial tube that is part of the mesonephros.
Identifier: GO:0072166
Parent terms: is a mesonephric tubule development
Child terms with annotated genes: specification of posterior mesonephric tubule identity (1)
